Organism: Saccharomyces cerevisiae S288C
Source: Gene Ontology annotations
Aspect: molecular function
Evidence codes: IBA biological aspect of ancestor; IDA direct assay; IEA electronic annotation; IMP mutant phenotype; RCA reviewed computational analysis

Genes annotated directly (1):
- GDB1: enables, IDA PMID:11094287; IMP PMID:11094287; IEA; IBA; 2 more

GO term: amylo-alpha-1,6-glucosidase activity
Catalysis of the hydrolysis of (1->6)-alpha-D-glucosidic branch linkages in glycogen phosphorylase limit dextrin. Limit dextrin is the highly branched core that remains after exhaustive treatment of glycogen with glycogen phosphorylase. It is formed because these enzymes cannot hydrolyze the (1->6) glycosidic linkages present.
Identifier: GO:0004135
Synonyms: amylo-1,6-glucosidase activity
Parent terms: is a alpha-glucosidase activity
